ARTHROGRYPOSIS, DISTAL, TYPE 1
Homo sapiens, DisGeNET, curated associations

UMLS: C0220662
Class: Disease or Syndrome; Congenital Abnormality

Associated genes (6):
- TPM2 (tropomyosin 2): score 0.73; CTD, GENOMICS_ENGLAND, ORPHANET, UNIPROT; 7 papers
- TNNI2 (troponin I2, fast skeletal type): score 0.54; ORPHANET; 1 papers
- TNNT3 (troponin T3, fast skeletal type): score 0.52; GENOMICS_ENGLAND, ORPHANET; 2 papers
- MYH3 (myosin heavy chain 3): score 0.34; ORPHANET; 1 papers
- MYBPC1 (myosin binding protein C1): score 0.32; ORPHANET; 1 papers
- NALCN (sodium leak channel, non-selective): score 0.30; ORPHANET; 1 papers
